Genomic Instability
Homo sapiens, Comparative Toxicogenomics Database

Identifier: MESH:D042822

Marker or mechanism genes (5):
- CCND1 (cyclin D1): PMID 8548770
- FBXW7 (F-box and WD repeat domain containing 7): PMID 17588203
- SIRT1 (sirtuin 1): PMID 23217256
- SPRTN (SprT-like N-terminal domain): PMID 25261934
- SULT1A1 (sulfotransferase family 1A member 1): PMID 28326452
